# Rho-dependent protein serine/threonine kinase activity (GO:0072518)

Organism: Rattus norvegicus
Source: miEAA, GO Annotations indirect mature

microRNAs (1):
- rno-miR-133a-5p
